Organism: Caenorhabditis briggsae
Source: WormBase anatomy annotations

Genes expressed here (1):
- Cbr-catp-1 (Protein CBR-CATP-1): WBPaper00029059

Structure: hyp4
Cylindrical hypodermal syncytium in head
Identifier: WBbt:0004687
Parent terms: is a hypodermal cell; is a syncytium; part of anterior hypodermis
